small conductance calcium-activated potassium channel activity
Canis lupus familiaris, Gene Ontology annotations

Enables the transmembrane transfer of potassium by a channel with a unit conductance of 2 to 20 picoSiemens that opens in response to stimulus by internal calcium ions. Small conductance calcium-activated potassium channels are more sensitive to calcium than are large conductance calcium-activated potassium channels. Transport by a channel involves catalysis of facilitated diffusion of a solute (by an energy-independent process) involving passage through a transmembrane aqueous pore or channel, without evidence for a carrier-mediated mechanism.

Identifier: GO:0016286
Synonyms: SK calcium-activated potassium channel activity; SK KCa channels; small conductance KCa channels
Parent terms: is a calcium-activated potassium channel activity
Aspect: molecular function
Evidence codes: IBA biological aspect of ancestor; IEA electronic annotation

Genes annotated directly (4):
- KCNN4 (potassium calcium-activated channel subfamily N member 4): enables, IEA
- KCNN1 (potassium calcium-activated channel subfamily N member 1): enables, IEA
- KCNN2 (potassium calcium-activated channel subfamily N member 2): enables, IEA; IBA
- KCNN3 (potassium calcium-activated channel subfamily N member 3): enables, IEA; IBA
